X-linked dominant chondrodysplasia punctata 2 pathway
Homo sapiens, Rat Genome Database Pathway Ontology annotations

The better characterized form of chondrodysplasia punctata due to defects in the Ebp gene involved in the cholesterol biosynthetic pathway.

Identifier: PW:0002591
Synonyms: CDPXD pathway; CONRADI-HUNERMANN-HAPPLE SYNDROME pathway; CONRADI-HUNERMANN SYNDROME pathway; CPXD pathway; HAPPLE SYNDROME pathway; X-linked dominant chondrodysplasia punctata 2 disease pathway
Parent terms: is a X-linked genetic disease pathway; is a chondrodysplasia punctata pathway
Evidence codes: EXP inferred from experiment

Genes annotated directly: EXP from SMPDB (22):
GGPS1 NSDHL MVK EBP FDFT1 PMVK SC5D ACAT2 MVD LSS CYP51A1 TM7SF2 SQLE DHCR24 SOAT1 LIPA HMGCR MSMO1 FDPS HSD17B7 HMGCS1 IDI1
